Lymph node_CT1_Th2 cell
Homo sapiens, Harmonizome dataset HuBMAP ASCT+B Augmented with RNA-seq Coexpression

Set type: cell type
Association: gene-cell type associations from curated genetic association studies
Measurement: association by various assays and literature curation

Genes (9):
- CXCR3 (C-X-C motif chemokine receptor 3)
- CD8A (CD8 subunit alpha)
- CD4 (CD4 molecule)
- CD2 (CD2 molecule)
- IL7R (interleukin 7 receptor)
- CD3D (CD3 delta subunit of T-cell receptor complex)
- ID2 (inhibitor of DNA binding 2)
- PTGDR2 (prostaglandin D2 receptor 2)
- CCR4 (C-C motif chemokine receptor 4)
